Organism: Homo sapiens
Source: Probes & Drugs

Targets (8):
- FFP: biochemical pActivity 4.1
- KDM4E (lysine demethylase 4E): biochemical pActivity 4.6
- CYP2C9 (cytochrome P450 family 2 subfamily C member 9): biochemical pActivity 5.05
- CYP2D6 (cytochrome P450 family 2 subfamily D member 6 (gene/pseudogene)): biochemical pActivity 4.75
- CYP3A4 (cytochrome P450 family 3 subfamily A member 4): biochemical pActivity 4.6
- KMT2A (lysine methyltransferase 2A): biochemical pActivity 4.5
- AMPC: biochemical pActivity 6.25
- MEN1 (menin 1): biochemical pActivity 4.5

Compound: WAY-341569
